colonic neoplasms;
Homo sapiens, Harmonizome dataset GAD Gene-Disease Associations

Set type: disease
Association: gene-disease associations curated from genetic association studies
Measurement: genetic association by data aggregation from genome-wide association and other genetic association studies

Genes (7):
CXCL8, VEGFA, CYP27B1, CYP24A1, IL10, ACP1, SMAD7
